GO term: phosphoribosyl 1,2-cyclic phosphate phosphodiesterase activity
Species: Pseudomonas aeruginosa PAO1
Database: Gene Ontology annotations
Description: Catalysis of the reaction: alpha-D-ribose 1,2-cyclic phosphate 5-phosphate + H2O = alpha-D-ribose 1,5-bisphosphate + H+.
Identifier: GO:0103043
Parent terms: is a phosphoric diester hydrolase activity
Aspect: molecular function
Evidence codes: IBA biological aspect of ancestor

Genes annotated directly (2):
- PA3372 (carbon-phosphorus lyase complex accessory protein): enables, IBA
- pqqB (coenzyme PQQ synthesis protein B): enables, IBA
